Organism: Homo sapiens
Source: Enrichr library DisGeNET
Set type: genes associated with a disease
Resource: https://www.disgenet.org

Genes (16):
MAP3K7, KRAS, SOST, LRP5, SLC29A3, GNAS, RPS6KA3, TBXAS1, NOTCH3, SMAD4, LRP4, GJA1, ANKH, ABCC9, FLNA, FGFR1

Gene set: Craniofacial hyperostosis
